IMP4 (Saccharomyces cerevisiae): relations recorded in curated interaction databases

IMP4 interacts with BMS1 (IntAct/BioGRID) [PMID 16429126, 21724601]; DSN1 (BioGRID) [PMID 21107429]; EMG1 (IntAct) [PMID 16429126]; ESF1 (IntAct) [PMID 16429126]; FAF1 (IntAct/BioGRID) [PMID 16762320]; GBP2 (IntAct) [PMID 16429126]; HAS1 (BioGRID) [PMID 21724601]; IMP3 (IntAct/BioGRID) [PMID 12068309, 16429126, 19482034, 21724601]; KRI1 (IntAct) [PMID 16429126]; KRR1 (IntAct) [PMID 16429126]; LTV1 (IntAct) [PMID 16429126]; NAB2 (BioGRID) [PMID 19840948]; NOB1 (IntAct) [PMID 16429126]; NOC4 (IntAct/BioGRID) [PMID 16429126, 22431976, 29361028]; NOP14 (IntAct) [PMID 16429126]; NOP56 (IntAct) [PMID 16429126]; NOP58 (IntAct/BioGRID) [PMID 12068309, 16429126, 21558325]; ORC1 (BioGRID) [PMID 20595233]; PNO1 (IntAct) [PMID 16429126]; PWP2 (IntAct/BioGRID) [PMID 11805826, 12150911, 16429126, 21724601]; RCL1 (IntAct) [PMID 16429126]; RPF2 (IntAct/BioGRID) [PMID 21926967, 23788678]; RPL27A (IntAct) [PMID 16429126]; RPL30 (IntAct) [PMID 16429126]; RPL36A (IntAct) [PMID 16429126].
IMP4 interacts with RPN1 (IntAct) [PMID 16429126]; RPN2 (IntAct/BioGRID) [PMID 16429126]; RPS13 (IntAct) [PMID 16429126]; RPS17A (IntAct) [PMID 16429126]; RPS17B (IntAct) [PMID 16429126]; RPS20 (IntAct) [PMID 16429126]; RPS3 (IntAct) [PMID 16429126]; RPS5 (IntAct) [PMID 16429126]; RRP12 (IntAct) [PMID 16429126]; RRP9 (IntAct/BioGRID) [PMID 12150911, 16429126]; SEN1 (BioGRID) [PMID 21724601]; SSA1 (BioGRID) [PMID 26217697]; SSA2 (IntAct/BioGRID) [PMID 19536198, 21724601]; TIF1 (IntAct) [PMID 16429126]; TSR1 (IntAct) [PMID 16429126]; TYW1 (BioGRID) [PMID 21724601]; UTP15 (IntAct) [PMID 16429126]; UTP18 (IntAct) [PMID 16429126]; UTP20 (IntAct/BioGRID) [PMID 16429126, 21724601]; UTP4 (IntAct/BioGRID) [PMID 16429126, 22431976]; UTP6 (IntAct) [PMID 16429126].
IMP4 is in a complex with IMP3 (IntAct) [PMID 14681455, 27354316, 27980088].